ubiquitin-dependent protein catabolic process via the N-end rule pathway
Drosophila melanogaster, Gene Ontology annotations

The chemical reactions and pathways resulting in the breakdown of a protein or peptide covalently tagged with ubiquitin, via the N-end rule pathway. In the N-end rule pathway, destabilizing N-terminal residues (N-degrons) in substrates are recognized by E3 ligases (N-recognins), whereupon the substrates are linked to ubiquitin and then delivered to the proteasome for degradation.

Identifier: GO:0071596
Synonyms: ubiquitin-dependent protein breakdown via the N-end rule pathway; ubiquitin-dependent protein catabolism via the N-end rule pathway; ubiquitin-dependent protein degradation via the N-end rule pathway
Parent terms: is a proteasome-mediated ubiquitin-dependent protein catabolic process
Aspect: biological process
Evidence codes: IBA biological aspect of ancestor; IEA electronic annotation; IMP mutant phenotype

Genes annotated directly (5):
- Ate1 (Arginyltransferase 1): involved in, IMP PMID:30002129
- Ntan1 (N-terminal amidohydrolase 1): involved in, IMP PMID:30002129
- poe (purity of essence): involved in, IBA
- Ubr1 (Ubr1 ubiquitin ligase): involved in, IEA; IBA
- Ubr3 (Ubr3 ubiquitin ligase): involved in, IEA; IBA
